response to low light intensity stimulus
Arabidopsis thaliana, Gene Ontology annotations

Any process that results in a change in state or activity of a cell or an organism (in terms of movement, secretion, enzyme production, gene expression, etc.) as a result of a low light intensity stimulus. Low light intensity is defined as a level of electromagnetic radiation at or below 0.1 micromols/m2.

Identifier: GO:0009645
Parent terms: is a response to light intensity
Child terms with annotated genes: response to low fluence red light stimulus (2); response to low fluence blue light stimulus by blue low-fluence system (8)
Aspect: biological process
Evidence codes: IBA biological aspect of ancestor; IEP expression pattern; IMP mutant phenotype

Genes annotated directly (10):
- LHCB2.1 (photosystem II light harvesting complex protein 2.1): involved in, IEP PMID:22236032; IBA
- LHCA2 (photosystem I light harvesting complex protein): involved in, IEP PMID:15356385; IBA
- Lhca5 (photosystem I light harvesting complex protein 5): involved in, IEP PMID:15356385; IBA
- LEW1 (Undecaprenyl pyrophosphate synthetase family protein): acts upstream of or within, IMP PMID:18612099
- LHCB2.3 (photosystem II light harvesting complex protein 2.3): involved in, IEP PMID:22236032; IBA
- LHCA1 (chlorophyll a-b binding protein 6): involved in, IEP PMID:15356385; IBA
- LHCA3 (PSI type III chlorophyll a/b-binding protein): involved in, IEP PMID:15356385; IBA
- LHCA4 (light-harvesting chlorophyll-protein complex I subunit A4): involved in, IEP PMID:15356385; IBA
- LHCB2.2 (photosystem II light harvesting complex protein 2.2): involved in, IEP PMID:22236032; IBA
- XTH4 (xyloglucan endotransglucosylase/hydrolase 4): acts upstream of or within, IEP PMID:8696366

Genes annotated directly: involved in, IBA (11):
- LHB1B2 (photosystem II light harvesting complex protein B1B2)
- Lhca6 (PSI type II chlorophyll a/b-binding protein (Lhca2*1))
- LHCB4.2 (light harvesting complex photosystem II)
- CAB3 (chlorophyll A/B binding protein 3)
- AT1G76570 (Chlorophyll A-B binding family protein)
- CAB2 (chlorophyll A/B-binding protein 2)
- CAB1 (chlorophyll A/B binding protein 1)
- LHCB3 (light-harvesting chlorophyll B-binding protein 3)
- LHCB4.1 (light harvesting complex photosystem II)
- LHCB4.3 (light harvesting complex photosystem II)
- LHCB5 (light harvesting complex of photosystem II 5)

Further genes annotated to more specific terms (9):
AT2G18010, CRY1, CRY2, GCR1, GP ALPHA 1, PD1, PHYB, PIF4, PIL6
